microRNA set: mitochondrial alpha-ketoglutarate dehydrogenase complex (GO:0005947)
Species: Mus musculus
Database: miEAA, GO Annotations indirect mature

microRNAs (14):
mmu-miR-122-5p, mmu-miR-124-3p, mmu-miR-1896, mmu-miR-3064-5p, mmu-miR-3085-3p, mmu-miR-3087-3p, mmu-miR-3113-5p, mmu-miR-3470b, mmu-miR-3471, mmu-miR-425-5p, mmu-miR-484, mmu-miR-5123, mmu-miR-712-5p, mmu-miR-9-5p
